# Autosomal recessive myogenic arthrogryposis multiplex congenita ORPHA:319332

Organism: Homo sapiens
Source: Enrichr library Orphanet Augmented 2021
Set type: genes associated with a disease
Resource: http://www.orphadata.org/

Genes (101):
SYT11, TCP11L2, ZNF471, ZBTB20, PIK3R1, ZEB2, FRY, CEP85L, KLRD1, BRD10, PLXDC1, DNAH1, MARF1, TTBK2, ABCD2, ZNF439, ABCA9, STARD9, MBD5, S1PR1, SMARCA2, PHC3, CALCOCO1, DPYD, ZNF154,
ZEB1, WDR7, N4BP2L2, SZT2, VPS13D, DOK6, ANKRD44, NEGR1, ATXN1, SLC8A1, CLK4, KAT2B, SLC9A9, MTMR10, TNRC6B, NLRP1, RIPOR2, DOCK10, VPS13B, SIK3, SNRK, SNX29, ANKRD12, ZNF264, AKAP13,
MACF1, CFLAR, HIVEP2, BLTP1, TTN, VPS13C, HERC1, LRRN3, XAF1, SECISBP2L, SYNE1, TMOD2, LDLRAD4, ZNF333, KLHDC1, CARF, FAM228B, GTF2IRD2B, OMG, SLC16A7, CCSER2, GPRASP1, BAZ2B, AAK1, B3GALT2,
CYLD, LRRK2, LNPEP, CCDC30, ATM, CREBRF, PLCL1, PLEKHM3, LYST, RORA, EZH1, NCOA1, MYCBP2, GSTM2, PPM1K, AP000769, GPRIN3, ASH1L, CLIP4, GPR155, CARINH, ZC3H6, AMY2B, ZNF540, PIK3C3,
CUBN
